Organism: Homo sapiens
Source: DisGeNET, curated associations
Class: Finding

Associated genes (165):
- ABCF1: score 0.30; CTD; 1 papers
- CRYBG1: score 0.30; CTD; 1 papers
- AMFR: score 0.30; CTD; 1 papers
- APEX1: score 0.30; CTD; 1 papers
- APOE: score 0.30; CTD; 1 papers
- KLK3: score 0.30; CTD; 1 papers
- ABCC6: score 0.30; CTD; 1 papers
- ARG2: score 0.30; CTD; 1 papers
- ALDH7A1: score 0.30; CTD; 1 papers
- ATP7B: score 0.30; CTD; 3 papers
- CCND1: score 0.30; CTD; 1 papers
- BCL2: score 0.30; CTD; 2 papers
- BMI1: score 0.30; CTD; 1 papers
- CAT: score 0.30; CTD; 3 papers
- CCNE1 (cyclin E1): score 0.30; CTD; 1 papers
- CDH1: score 0.30; CTD; 1 papers
- CDH2: score 0.30; CTD; 1 papers
- CTSC: score 0.30; CTD; 1 papers
- CGA: score 0.30; CTD; 1 papers
- CLCN3: score 0.30; CTD; 1 papers
- CLN3 (CLN3 lysosomal/endosomal transmembrane protein, battenin): score 0.30; CTD; 1 papers
- COL7A1: score 0.30; CTD; 1 papers
- ATF2 (activating transcription factor 2): score 0.30; CTD; 1 papers
- CSTA: score 0.30; CTD; 2 papers
- CTNNB1: score 0.30; CTD; 2 papers
- CTSB: score 0.30; CTD; 1 papers
- CYP2A6: score 0.30; CTD; 1 papers
- DDB1: score 0.30; CTD; 1 papers
- DPAGT1: score 0.30; CTD; 1 papers
- E2F2: score 0.30; CTD; 1 papers
- E2F4: score 0.30; CTD; 1 papers
- E2F5: score 0.30; CTD; 1 papers
- EDNRA: score 0.30; CTD; 1 papers
- EGF: score 0.30; CTD; 1 papers
- EGFR (epidermal growth factor receptor): score 0.30; CTD; 1 papers
- EPHA2: score 0.30; CTD; 1 papers
- ERBB2: score 0.30; CTD; 3 papers
- ERBB3: score 0.30; CTD; 1 papers
- ESR1: score 0.30; CTD; 1 papers
- FGF2: score 0.30; CTD; 1 papers
- FKBP2: score 0.30; CTD; 1 papers
- FLT1: score 0.30; CTD; 1 papers
- GJA1: score 0.30; CTD; 1 papers
- GSTP1: score 0.30; CTD; 1 papers
- HIF1A: score 0.30; CTD; 1 papers
- HNRNPL: score 0.30; CTD; 1 papers
- HRAS (HRas proto-oncogene, GTPase): score 0.30; CTD; 1 papers
- IDH3B: score 0.30; CTD; 1 papers
- IL1A (interleukin 1 alpha): score 0.30; CTD; 1 papers
- IL1RAP: score 0.30; CTD; 1 papers
- ING1: score 0.30; CTD; 1 papers
- KRAS: score 0.30; CTD; 1 papers
- LAMC2: score 0.30; CTD; 1 papers
- M6PR: score 0.30; CTD; 1 papers
- MKI67: score 0.30; CTD; 1 papers
- MMP2: score 0.30; CTD; 1 papers
- ABCC1: score 0.30; CTD; 1 papers
- MYC: score 0.30; CTD; 2 papers
- NDUFA2: score 0.30; CTD; 1 papers
- NDUFS1: score 0.30; CTD; 1 papers
- NDUFV1: score 0.30; CTD; 1 papers
- PA2G4: score 0.30; CTD; 1 papers
- PDHA1: score 0.30; CTD; 1 papers
- ABCB1: score 0.30; CTD; 1 papers
- ABCB4: score 0.30; CTD; 1 papers
- PHB1: score 0.30; CTD; 1 papers
- PIK3CA: score 0.30; CTD; 1 papers
- PPP2R1A: score 0.30; CTD; 1 papers
- PTPA (protein phosphatase 2 phosphatase activator): score 0.30; CTD; 1 papers
- PREP: score 0.30; CTD; 1 papers
- PRKAB1: score 0.30; CTD; 1 papers
- PTEN: score 0.30; CTD; 1 papers
- PTPRF: score 0.30; CTD; 1 papers
- ABCD4: score 0.30; CTD; 1 papers
- RAD23A: score 0.30; CTD; 1 papers
- RAP1GAP: score 0.30; CTD; 1 papers
- RPL13: score 0.30; CTD; 1 papers
- RPL15: score 0.30; CTD; 1 papers
- RPL18 (ribosomal protein L18): score 0.30; CTD; 1 papers
- RPS6: score 0.30; CTD; 1 papers
- RPS15: score 0.30; CTD; 1 papers
- RPS19: score 0.30; CTD; 1 papers
- RPS21: score 0.30; CTD; 1 papers
- RPS26: score 0.30; CTD; 1 papers
- RRM1: score 0.30; CTD; 1 papers
- RXRB: score 0.30; CTD; 1 papers
- SNRPB (small nuclear ribonucleoprotein polypeptides B and B1): score 0.30; CTD; 1 papers
- SOD2: score 0.30; CTD; 7 papers
- SOD3: score 0.30; CTD; 1 papers
- SREBF2: score 0.30; CTD; 1 papers
- STAT1: score 0.30; CTD; 1 papers
- ZEB1: score 0.30; CTD; 1 papers
- TERT: score 0.30; CTD; 1 papers
- TOP1: score 0.30; CTD; 1 papers
- TOP2A: score 0.30; CTD; 2 papers
- TP53: score 0.30; CTD; 1 papers
- VCP (valosin containing protein): score 0.30; CTD; 1 papers
- VEGFB: score 0.30; CTD; 1 papers
- XPC: score 0.30; CTD; 1 papers
- YY1: score 0.30; CTD; 1 papers
- TAF15: score 0.30; CTD; 1 papers
- SYMPK: score 0.30; CTD; 1 papers
- PLPP1 (phospholipid phosphatase 1): score 0.30; CTD; 1 papers
- SUCLG1: score 0.30; CTD; 1 papers
- CDKL2: score 0.30; CTD; 1 papers
- RRP9: score 0.30; CTD; 1 papers
- WDR46: score 0.30; CTD; 1 papers
- TMEM63A: score 0.30; CTD; 1 papers
- KEAP1: score 0.30; CTD; 1 papers
- ZEB2: score 0.30; CTD; 1 papers
- ABCF2: score 0.30; CTD; 1 papers
- TRAP1: score 0.30; CTD; 1 papers
- CNPY2: score 0.30; CTD; 1 papers
- ABCA7: score 0.30; CTD; 1 papers
- YAP1: score 0.30; CTD; 1 papers
- NOP56: score 0.30; CTD; 1 papers
- PRDX4: score 0.30; CTD; 1 papers
- CCT7: score 0.30; CTD; 1 papers
- TXNIP: score 0.30; CTD; 1 papers
- PRDX3: score 0.30; CTD; 1 papers
- CHEK2: score 0.30; CTD; 1 papers
- KDM1A: score 0.30; CTD; 1 papers
- FAM168A: score 0.30; CTD; 1 papers
- BOP1: score 0.30; CTD; 1 papers
- RIGI: score 0.30; CTD; 1 papers
- RCHY1: score 0.30; CTD; 1 papers
- SERBP1: score 0.30; CTD; 1 papers
- ACAD8: score 0.30; CTD; 1 papers
- SNX5: score 0.30; CTD; 1 papers
- PRPF19 (pre-mRNA processing factor 19): score 0.30; CTD; 1 papers
- MRPS18B: score 0.30; CTD; 1 papers
- MRPL13: score 0.30; CTD; 1 papers
- CD274: score 0.30; CTD; 1 papers
- ABT1 (activator of basal transcription 1): score 0.30; CTD; 1 papers
- CPSF1: score 0.30; CTD; 1 papers
- COPS7A: score 0.30; CTD; 1 papers
- UBXN1: score 0.30; CTD; 1 papers
- ZNF593: score 0.30; CTD; 1 papers
- HIKESHI: score 0.30; CTD; 1 papers
- NBAS: score 0.30; CTD; 1 papers
- POLR3K: score 0.30; CTD; 1 papers
- PTOV1: score 0.30; CTD; 1 papers
- NAXD: score 0.30; CTD; 1 papers
- EXOSC5: score 0.30; CTD; 1 papers
- RANBP10: score 0.30; CTD; 1 papers
- MRPS11: score 0.30; CTD; 1 papers
- E2F8: score 0.30; CTD; 1 papers
- PUS1: score 0.30; CTD; 1 papers
- URM1: score 0.30; CTD; 1 papers
- ARFGAP2: score 0.30; CTD; 1 papers
- ABCC11: score 0.30; CTD; 1 papers
- E2F7: score 0.30; CTD; 1 papers
- ABCA13: score 0.30; CTD; 1 papers
- MIR100: score 0.30; CTD; 1 papers
- MIR145: score 0.30; CTD; 1 papers
- MIR200B: score 0.30; CTD; 1 papers
- MIR200C: score 0.30; CTD; 1 papers
- MIR21: score 0.30; CTD; 1 papers
- MIR29C: score 0.30; CTD; 1 papers
- MIR34B: score 0.30; CTD; 1 papers
- MIR99A: score 0.30; CTD; 1 papers
- MIR346: score 0.30; CTD; 1 papers
- MIR33B: score 0.30; CTD; 1 papers
- MIR885: score 0.30; CTD; 1 papers
- MIR4324: score 0.30; CTD; 1 papers

Disease: Disease Exacerbation
UMLS: C0235874
